Organism: Rattus norvegicus
Source: Gene Ontology annotations
Aspect: biological process
Evidence codes: IBA biological aspect of ancestor; IDA direct assay; IMP mutant phenotype; ISO sequence orthology

Genes annotated directly (11):
- Tacr1 (tachykinin receptor 1): involved in, IMP PMID:18440151
- Tac1 (tachykinin, precursor 1): involved in, IDA PMID:18158108; IDA PMID:18440151
- Adra1a (adrenoceptor alpha 1A): involved in, IMP PMID:17337632
- Nps (neuropeptide S): acts upstream of or within, ISO | involved in, IBA
- Pawr (pro-apoptotic WT1 regulator): involved in, IDA PMID:21238854
- Tnf (tumor necrosis factor): involved in, IDA PMID:12684490
- Scn5a (sodium voltage-gated channel alpha subunit 5): involved in, IMP PMID:22336133
- Hnrnpa1 (heterogeneous nuclear ribonucleoprotein A1): involved in, IMP PMID:15197740
- Slc9a1 (solute carrier family 9 member A1): involved in, IMP PMID:18319243
- Kcnip1 (potassium voltage-gated channel interacting protein 1): involved in, IDA PMID:14980206
- Ffar3 (free fatty acid receptor 3): acts upstream of or within, ISO

Further genes annotated to more specific terms (5):
- Cntnap2 (contactin associated protein 2)
- Gba1 (glucosylceramidase beta 1)
- Oprk1 (opioid receptor, kappa 1)
- Rapgef4 (Rap guanine nucleotide exchange factor 4)
- Trpm4 (transient receptor potential cation channel, subfamily M, member 4)

GO term: positive regulation of action potential
Any process that activates or increases the frequency, rate or extent of action potential creation, propagation or termination. This typically occurs via modulation of the activity or expression of voltage-gated ion channels.
Identifier: GO:0045760
Synonyms: up regulation of action potential; up-regulation of action potential; upregulation of action potential
Parent terms: is a positive regulation of biological process; is a regulation of action potential
Regulates: positively regulates action potential
Child terms with annotated genes: positive regulation of atrial cardiac muscle cell action potential (1); positive regulation of neuronal action potential (5)
